GO term: spindle pole
Species: Candida tropicalis MYA-3404
Database: Gene Ontology annotations
Description: Either of the ends of a spindle, where spindle microtubules are organized; usually contains a microtubule organizing center and accessory molecules, spindle microtubules and astral microtubules.
Identifier: GO:0000922
Parent terms: is a cellular anatomical structure; part of spindle
Aspect: cellular component
Evidence codes: IEA electronic annotation

Genes annotated directly (2):
- CTRG_00669 (uncharacterized protein): located in, IEA
- SPC98 (Spc98p): located in, IEA
